BORCS8-MEF2B (BORCS8-MEF2B readthrough)
Homo sapiens, ChEA3 tissue library, retina

Content: genes co-expressed with the factor in samples of this tissue

Co-expressed genes (300):
EMD TMEM187 JOSD2 SIRT6 SLC10A3 UNC45A TRADD RPS6KA4 TBL3 RBM42 ABHD17A UROD TSSK6 TRIP6 TSPAN4 CENPB MRPL12 GALE MRPS12 SLC35B2 HGH1 YIF1B BCAP31 SLC2A4RG KIAA2013
AGPAT2 MRPL4 MPG GIPC1 MAP3K11 RPLP1 ADRM1 HOMER3 PIGQ CCDC61 FDX2 TMED1 APRT YIPF2 RFXANK TMCO4 SYDE1 RITA1 LMAN2 PRKCSH ACSF2 MIF4GD ICAM3 MRPL28 CCDC102A
SDF4 DDX54 PLOD3 TALDO1 BCAR1 APEX2 BCKDK ZNF579 DNASE1L1 TMEM161A SNAPC2 LMF2 TRAF7 POLR2E GPX1 ALG1 SLC39A13 STX4 RNH1 FAM174C ARFGAP1 TSR3 BRMS1 PSMB8 CMC4
TSPO SLC25A39 SLC52A2 COMT COASY TST YDJC GFER TSEN34 BRI3 TP53I13 PRR22 SCYL1 RAB34 MYDGF DGKQ CD63 GALK1 HLA-C DECR2 BCAT2 AP2S1 HGS COPE UNC93B1
MBD3 WDR18 NELFB FBXL9P ZNF837 RAB32 ADAM15 COA4 ZGPAT GNB2 CIB1 TMED9 POLRMT TIMM13 METTL26 ARPC4 BCL2L12 SH3GL1 APMAP PIGT HDAC10 B9D2 PES1 XKR8 SLC35A2
SURF4 RAB1B TXNDC17 RER1 DNPEP C1GALT1C1 NOC4L LSM10 NCLN POLR2L XYLT2 ABCB8 CA5BP1 TOMM34 HSPB1 SIX5 HSPBP1 IKBKG ARHGEF1 TMEM115 CAPN1 PSMB10 VPS9D1 SDSL ZNF668
MEPCE IRF3 LAMTOR1 INPPL1 EIF6 NUBP2 TNIP2 MIEN1 TIMMDC1 PSMD8 FBXL8 CIAO3 GFUS MRPL23 FPGS RP11-977G19.10 GSDMD SERPINB6 TELO2 GRWD1 SPPL2B PTPA SIRT7 TNFRSF1A NUDT18
DDOST ABHD16B TM9SF1 AKT1S1 ZNF628 ELOVL1 SMARCD2 PTBP1 CORO1B TSPAN17 PPIF CHST14 TMUB1 CISD3 COMMD5 TRABD CANT1 DAP AP5B1 SHKBP1 ZNF524 NSMF TMEM102 INF2 MAP2K2
MVB12A SCRN2 MRPL17 UBL4A DHX58 NMRAL1 CSNK1G2 SLC16A3 DDA1 MBOAT7 PRDX5 RAB5IF MALSU1 ELOB CD151 LDLRAD2 HSF1 PLEKHF1 MCRIP2 STX10 RNF26 TMEM250 PHB1 SLC35C1 EPHB4
GMEB2 ISOC2 FAM234A PGAP6 MVP MAEA CPTP RFX1 NUDT22 SEC13 POLDIP2 RPUSD1 TMEM129 MIEF2 PPP6R1 NME4 BOLA2 RAB5C ANXA11 PARP3 GBA1 ARAP1 MAP1S CD81 MTHFS
SPR SLC38A10 GET3 ARPC1A MRM1 ZNF205 THAP4 PTPN1 B3GNT9 MAPKAPK3 POLD2 NADK FADD INO80E CEBPB HEXB WDR46 SF3A2 PRELID1 AC112497.1 DOLK CTU1 EARS2 CHMP1A OGFR
CDPF1 RELA MCIDAS SLC35E4 RP11-680G24.4 EXT2 PHGDH DCTD PLS3 TBC1D9B PSMA7 PACSIN3 NTMT1 IFRD2 ERP29 EPS8L2 MAP2K3 DCAF15 LZTS2 TMEM121 ACTN4P1 MRPS24 YIF1A PRDX4 LSM4
